Early megakaryocyte progenitor cell, Bone marrow
Homo sapiens, CellMarker 2.0

Papers: MYC Promotes Bone Marrow Stem Cell Dysfunction in Fanconi Anemia. Cell stem cell 2020 (PMID 32997960)
Tissue: Bone marrow
Condition: normal

Marker genes (1):
- GATA2 (GATA binding protein 2): experiment (PMID 32997960)
